# indocyanine green

Organism: Homo sapiens
Source: DSigDB
Evidence: text mining of abstracts

Genes named with it (32):
- PLXNA3 (plexin A3): PMID 22373990, 22868321, 20412097, 21468346, 21768916, 23644560
- EGFR (epidermal growth factor receptor): PMID 20092330, 24288123, 21272665, 24706611, 22510481
- RHO (rhodopsin): PMID 23504095, 22833164, 21051719, 23604513, 23958701, 23315721
- PLXNA2 (plexin A2): PMID 23033385, 23394908, 21038080, 22222508, 22132313, 21469962
- NOC2L (NOC2 like nucleolar associated transcriptional repressor): PMID 21125474, 23016321, 23104532, 21054120, 21953541, 22034868
- CYGB (cytoglobin): PMID 21669044, 24294908, 19932139, 22384928, 24295364, 22659344
- ALB (albumin): PMID 21895342, 23524658, 21688052, 19449084, 20583243, 23275469
- F9 (coagulation factor IX): PMID 23041306, 20869070, 20388418, 21962532, 20846819, 24919610
- KRT8 (keratin 8): PMID 20020528, 20568020, 24112234, 24112234, 19874130, 23056632
- HERC2 (HECT and RLD domain containing E3 ubiquitin protein ligase 2): PMID 22840480, 24349670, 21153654, 23873168, 20169357
- TNF (tumor necrosis factor): PMID 23002006, 21884592, 21884592, 24284098, 23874933
- CYP2C8 (cytochrome P450 family 2 subfamily C member 8): PMID 24190442, 24047406, 21241686, 21241686, 21241686
- SLN (sarcolipin): PMID 21484779, 24582865, 20063370, 22103392, 21882198, 21502752
- ARMS2 (age-related maculopathy susceptibility 2): PMID 21457926, 24240564, 20689796, 24781946, 21896867, 21896867
- AATF (apoptosis antagonizing transcription factor): PMID 21365353, 24824120, 20498536, 23326168, 23301644
- RUNX2 (RUNX family transcription factor 2): PMID 22181335, 20309866, 20976497, 19230993, 22930727
- IL6 (interleukin 6): PMID 24691936, 22353523, 21354355, 23056632, 23390996
- CDT1 (chromatin licensing and DNA replication factor 1): PMID 23098218, 23098218, 23350792, 23350792, 20694526
- CFH (complement factor H): PMID 22570352, 20689796, 24781946, 21896867, 20132989, 24403817
- ALDH7A1 (aldehyde dehydrogenase 7 family member A1): PMID 22499061, 22260827, 21514613, 19774415, 20734045
- HYCC1 (hyccin PI4KA lipid kinase complex subunit 1): PMID 23564817, 24322753, 21669569, 22903402, 23267949, 20074153
- VEGFA (vascular endothelial growth factor A): PMID 24346856, 21454105, 23962072, 20571805, 24651519, 23559864
- RASGRF1 (Ras protein specific guanine nucleotide releasing factor 1): PMID 22024079, 21938589, 24190442, 23373441, 24112234
- KRT18 (keratin 18): PMID 22900961, 21938589, 21301757, 24190442, 23028675, 23056632
- PCNA (proliferating cell nuclear antigen): PMID 24691936, 22146339, 24632333, 21354355, 24284098
- KRT19 (keratin 19): PMID 22082811, 20020528, 20568020, 24112234, 19874130, 24047406
- CYREN (cell cycle regulator of NHEJ): PMID 23225542, 23473269, 23091122, 22388997, 21980214, 22520476
- RPE (ribulose-5-phosphate-3-epimerase): PMID 23033383, 23737472, 22814526, 22606477, 23144875, 22169611
- AFP (alpha fetoprotein): PMID 25031046, 20849431, 24189826, 24785457, 21938589, 20034473
- OXA1L (OXA1L mitochondrial inner membrane insertase): PMID 22130469, 23440551, 22027751, 21360075, 21360250, 22796548
- NFKBIL1 (NFKB inhibitor like 1): PMID 24254203, 24254203, 21163547, 21163547, 23028675
- HBB (hemoglobin subunit beta): PMID 21880823, 22416911, 20010358, 23026761, 22517960, 22824851
